Organism: Homo sapiens
Source: Enrichr library DisGeNET
Set type: genes associated with a disease
Resource: https://www.disgenet.org

Genes (10):
UVRAG CKAP4 NOS1 NOS2 RPE65 CLDN7 INTS2 TP63 FGF3 NME1

Set: Metaplastic carcinoma
